Organism: Homo sapiens
Source: Harmonizome dataset GAD Gene-Disease Associations
Set type: disease
Association: gene-disease associations curated from genetic association studies
Measurement: genetic association by data aggregation from genome-wide association and other genetic association studies

Genes (12):
- ADRA2A (adrenoceptor alpha 2A)
- ALDH2 (aldehyde dehydrogenase 2 family member)
- CCN2 (cellular communication network factor 2)
- CNDP1 (carnosine dipeptidase 1)
- CYP2E1 (cytochrome P450 family 2 subfamily E member 1)
- GNB3 (G protein subunit beta 3)
- GSTM1 (glutathione S-transferase mu 1)
- GSTP1 (glutathione S-transferase pi 1)
- GSTT1 (glutathione S-transferase theta 1)
- HLA-DRB1 (major histocompatibility complex, class II, DR beta 1)
- TNF (tumor necrosis factor)
- UGT1A7 (UDP glucuronosyltransferase family 1 member A7)

Gene set: liver cirrhosis
